Oryza grandiglumis: curated Gene Ontology annotations
Source: UniProt-GOA
Evidence codes: ISS sequence or structural similarity

plastid (cellular component, GO:0009536)
- matK (Maturase): located in, ISS PMID:10588717
